Organism: Aspergillus nidulans FGSC A4
Source: Gene Ontology annotations
Aspect: cellular component
Evidence codes: IBA biological aspect of ancestor; IEA electronic annotation

Genes annotated directly (2):
- ANIA_01334: part of, IEA
- ANIA_10637 (SPX domain protein): part of, IBA

GO term: vacuolar transporter chaperone complex
A protein complex that contains four related proteins that have been implicated in several membrane-related processes, such as sorting of H+-translocating ATPases, endocytosis, ER-Golgi trafficking, vacuole fusion, vacuolar polyphosphate homeostasis and the microautophagic scission of vesicles into the vacuolar lumen. The complex is enriched at the vacuolar membrane, but also found in other cellular compartments, including the ER and the cell periphery. In Saccharomyces, the subunits are Vtc1p, Vtc2p, Vtc3p and Vtc4p.
Identifier: GO:0033254
Synonyms: VTC complex
Parent terms: is a membrane protein complex; is a intracellular protein-containing complex
